# PAX5 (paired box 5) (part 2 of 4)

Organism: Homo sapiens
Source: TFLink, small- and large-scale evidence

Targets, continued:
EFNB1, EFNB2, EFNB3, EFR3A, EFR3B, EFTUD2, EGFL7, EGLN1, EGLN2, EGLN3, EGR1, EGR2, EGR3, EGR4, EHBP1, EHBP1L1, EHD1, EHD3, EHD4, EHF, EHHADH, EHMT1, EHMT2, EI24, EID1,
EID2, EID2B, EID3, EIF1, EIF1AD, EIF1AX, EIF1B, EIF2A, EIF2AK1, EIF2AK2, EIF2AK3, EIF2AK4, EIF2B1, EIF2B2, EIF2B3, EIF2B4, EIF2B5, EIF2D, EIF2S1, EIF2S2, EIF2S3, EIF2S3B, EIF3A, EIF3B, EIF3D,
EIF3E, EIF3F, EIF3G, EIF3H, EIF3I, EIF3J, EIF3K, EIF3L, EIF3M, EIF4A1, EIF4A2, EIF4A3, EIF4B, EIF4E, EIF4E1B, EIF4E2, EIF4EBP1, EIF4EBP2, EIF4EBP3, EIF4ENIF1, EIF4G1, EIF4G2, EIF4G3, EIF4H, EIF5,
EIF5A, EIF5A2, EIF5B, EIF6, EIPR1, ELAC1, ELAC2, ELAPOR1, ELAPOR2, ELAVL1, ELAVL2, ELAVL3, ELF1, ELF2, ELF4, ELFN2, ELK1, ELK3, ELK4, ELL, ELL2, ELL3, ELMO1, ELMO2, ELMO3,
ELMOD1, ELMOD2, ELMOD3, ELOA, ELOB, ELOC, ELOF1, ELOVL1, ELOVL2, ELOVL3, ELOVL5, ELOVL6, ELOVL7, ELP1, ELP2, ELP3, ELP4, ELP5, ELP6, EMB, EMC1, EMC10, EMC2, EMC3, EMC4,
EMC6, EMC7, EMC8, EMC9, EMD, EME1, EME2, EMG1, EMID1, EMILIN2, EMILIN3, EML1, EML2, EML3, EML4, EML5, EML6, EMP1, EMP2, EMP3, EMSY, EMX1, ENAH, ENC1, ENDOD1,
ENDOG, ENDOV, ENGASE, ENHO, ENKD1, ENKUR, ENO1, ENO2, ENO3, ENO4, ENOPH1, ENOSF1, ENOX1, ENOX2, ENPP2, ENPP3, ENPP4, ENPP5, ENSA, ENTPD1, ENTPD2, ENTPD4, ENTPD5, ENTPD6, ENTPD7,
ENTR1, ENTREP3, ENY2, EOGT, EOLA1, EOLA2, EOMES, EP300, EP400, EP400P1, EPAS1, EPB41, EPB41L2, EPB41L4A, EPB41L4B, EPB41L5, EPC1, EPC2, EPDR1, EPG5, EPHA10, EPHA2, EPHA3, EPHA6, EPHB1,
EPHB2, EPHB3, EPHB6, EPHX1, EPHX2, EPHX3, EPM2A, EPM2AIP1, EPN1, EPN2, EPO, EPOP, EPOR, EPRS1, EPS15, EPS15L1, EPS8, EPS8L1, EPS8L2, EPSTI1, ERAL1, ERAP1, ERBB2, ERBB3, ERBIN,
ERC1, ERC2, ERCC1, ERCC2, ERCC3, ERCC4, ERCC5, ERCC6, ERCC6L, ERCC6L2, ERCC8, EREG, ERF, ERFE, ERG28, ERGIC1, ERGIC2, ERGIC3, ERH, ERI1, ERI2, ERI3, ERICH1, ERICH3, ERICH6,
ERLEC1, ERLIN1, ERLIN2, ERLN, ERMAP, ERMARD, ERMN, ERMP1, ERN1, ERN2, ERO1A, ERO1B, ERP29, ERP44, ERRFI1, ERV3-1, ERVK3-1, ESAM, ESCO1, ESCO2, ESD, ESF1, ESPL1, ESPN, ESPNL,
ESR1, ESR2, ESRP1, ESRP2, ESRRA, ESRRG, ESS2, ESYT1, ESYT2, ETAA1, ETF1, ETFA, ETFB, ETFBKMT, ETFDH, ETFRF1, ETHE1, ETNK1, ETS1, ETS2, ETV2, ETV3, ETV3L, ETV4, ETV5,
ETV6, ETV7, EVC, EVC2, EVI2A, EVI2B, EVI5, EVI5L, EVL, EWSR1, EXD1, EXD2, EXD3, EXO1, EXO5, EXOC1, EXOC2, EXOC3, EXOC3L1, EXOC3L4, EXOC4, EXOC5, EXOC6, EXOC6B, EXOC7,
EXOC8, EXOG, EXOSC1, EXOSC10, EXOSC3, EXOSC4, EXOSC5, EXOSC6, EXOSC7, EXOSC8, EXOSC9, EXPH5, EXT1, EXT2, EXTL2, EXTL3, EYA1, EYA2, EYA3, EYA4, EZH1, EZH2, EZR, F11R, F12,
F2R, F2RL3, F3, F5, F8, FA2H, FAABTP, FAAH, FAAH2, FAAP100, FAAP20, FAAP24, FABP5, FABP6, FADD, FADS1, FADS2, FADS3, FAF1, FAF2, FAH, FAHD1, FAHD2A, FAIM, FAM107B,
FAM110A, FAM111A, FAM111B, FAM114A1, FAM114A2, FAM117A, FAM117B, FAM120A, FAM120AOS, FAM120B, FAM120C, FAM124A, FAM131A, FAM131C, FAM133B, FAM135A, FAM13A, FAM13B, FAM149B1, FAM151B, FAM156A, FAM161A, FAM161B, FAM162A, FAM163B,
FAM167A, FAM168A, FAM168B, FAM170B, FAM171A1, FAM171A2, FAM171B, FAM174A, FAM174B, FAM174C, FAM177A1, FAM182B, FAM185A, FAM187A, FAM193A, FAM193B, FAM194C, FAM199X, FAM204A, FAM20A, FAM20B, FAM216A, FAM217B, FAM218A, FAM219A,
FAM219B, FAM220A, FAM221A, FAM221B, FAM222A, FAM222B, FAM227A, FAM227B, FAM228B, FAM229B, FAM234A, FAM234B, FAM241A, FAM241B, FAM24A, FAM24B, FAM32A, FAM3A, FAM3C, FAM43A, FAM47E, FAM50A, FAM50B, FAM53A, FAM53B,
FAM53C, FAM76A, FAM76B, FAM78A, FAM78B, FAM81A, FAM86C1P, FAM89A, FAM89B, FAM8A1, FAM90A1, FAM91A1, FAM9B, FAN1, FANCA, FANCB, FANCC, FANCD2, FANCE, FANCG, FANCI, FANCL, FANCM, FANK1, FAR1,
FAR2, FARP1, FARP2, FARS2, FARSA, FAS, FASN, FASTK, FASTKD1, FASTKD2, FASTKD3, FASTKD4, FASTKD5, FAT2, FAU, FAXC, FBF1, FBH1, FBL, FBLIM1, FBLN7, FBN1, FBP1, FBP2, FBRS,
FBRSL1, FBXL12, FBXL13, FBXL14, FBXL16, FBXL17, FBXL18, FBXL19, FBXL2, FBXL20, FBXL22, FBXL3, FBXL4, FBXL5, FBXL6, FBXL7, FBXL8, FBXL9P, FBXO10, FBXO11, FBXO15, FBXO16, FBXO17, FBXO2, FBXO21,
FBXO22, FBXO24, FBXO25, FBXO27, FBXO28, FBXO3, FBXO30, FBXO31, FBXO32, FBXO33, FBXO34, FBXO36, FBXO38, FBXO39, FBXO4, FBXO41, FBXO42, FBXO43, FBXO44, FBXO45, FBXO46, FBXO48, FBXO5, FBXO6, FBXO7,
FBXO8, FBXO9, FBXW11, FBXW2, FBXW4, FBXW5, FBXW7, FBXW8, FBXW9, FCAMR, FCER1G, FCER2, FCF1, FCGRT, FCHO1, FCHO2, FCHSD1, FCHSD2, FCMR, FCRL1, FCRL2, FCRL4, FCRL5, FCRL6, FCRLA,
FCRLB, FCSK, FDFT1, FDPS, FDX1, FDX2, FDXACB1, FDXR, FECH, FEM1A, FEM1B, FEM1C, FEN1, FER, FERMT1, FERMT2, FERMT3, FERRY3, FES, FEZ1, FGD2, FGD3, FGD4, FGD6, FGF1,
FGF11, FGF18, FGF2, FGF20, FGF22, FGF5, FGF8, FGF9, FGFBP2, FGFR1, FGFR1OP2, FGFR3, FGFR4, FGFRL1, FGGY, FGR, FH, FHAD1, FHDC1, FHIP1A, FHIP1B, FHIP2A, FHIP2B, FHIT, FHL1,
FHL2, FHOD1, FHOD3, FIBCD1, FIBP, FICD, FIG4, FIGLA, FIGNL1, FILIP1L, FIMP1, FIP1L1, FIRRM, FIS1, FITM2, FIZ1, FJX1, FKBP10, FKBP11, FKBP14, FKBP15, FKBP1A, FKBP1B, FKBP2, FKBP3,
FKBP4, FKBP5, FKBP7, FKBP8, FKBP9, FKBPL, FKRP, FKTN, FLAD1, FLCN, FLI1, FLII, FLNA, FLNB, FLNC, FLOT1, FLOT2, FLRT3, FLT3, FLT3LG, FLVCR1, FLVCR2, FLYWCH1, FLYWCH2, FMC1,
FMN1, FMNL1, FMNL2, FMNL3, FMO4, FMO5, FMR1, FN1, FN3KRP, FNBP1, FNBP4, FNDC1, FNDC10, FNDC11, FNDC3A, FNDC3B, FNDC5, FNDC8, FNIP1, FNIP2, FNTA, FNTB, FOCAD, FOLR3, FOS,
FOSB, FOSL1, FOSL2, FOXA3, FOXC1, FOXD3, FOXF1, FOXH1, FOXJ1, FOXJ2, FOXJ3, FOXK1, FOXK2, FOXL2NB, FOXM1, FOXN2, FOXN3, FOXO1, FOXO3, FOXO4, FOXO6, FOXP1, FOXP2, FOXP4, FOXRED1,
FOXRED2, FPGS, FPGT, FPR1, FRA10AC1, FRAS1, FRAT1, FRAT2, FREY1, FRG1, FRMD4A, FRMD4B, FRMD5, FRMD6, FRMD8, FRMPD2, FRMPD4, FRRS1, FRS2, FRS3, FRY, FRYL, FSAF1, FSCN1, FSCN2,
FSD1, FSD1L, FSD2, FSIP1, FSIP2, FST, FSTL3, FSTL5, FTCD, FTCDNL1, FTH1, FTL, FTO, FTSJ1, FTSJ3, FUBP1, FUBP3, FUCA1, FUCA2, FUNDC2, FUOM, FURIN, FUS, FUT4, FUT7,
FUT8, FUZ, FXN, FXR1, FXR2, FXYD1, FXYD2, FXYD3, FXYD5, FXYD6, FXYD7, FYCO1, FYN, FYRD1, FYTTD1, FZD1, FZD2, FZD3, FZD4, FZD5, FZD6, FZD7, FZD8, FZD9, FZR1,
G0S2, G2E3, G3BP1, G3BP2, G6PC3, G6PD, GAA, GAB1, GAB2, GABARAP, GABARAPL1, GABARAPL2, GABBR1, GABBR2, GABPA, GABPB1, GABPB2, GABRA3, GAD1, GADD45A, GADD45B, GADD45G, GADD45GIP1, GAFA3, GAK,
GAL, GAL3ST1, GALC, GALE, GALK1, GALK2, GALM, GALNS, GALNT1, GALNT10, GALNT11, GALNT12, GALNT14, GALNT16, GALNT18, GALNT2, GALNT3, GALNT4, GALNT5, GALNT6, GALNT7, GALNT9, GALR2, GALT, GAMT,
GAN, GANAB, GANC, GAPDH, GAPVD1, GAR1, GAREM1, GAREM2, GARIN3, GARIN5A, GARNL3, GARRE1, GARS1, GART, GAS1, GAS2, GAS2L1, GAS2L3, GAS7, GATA3, GATA5, GATAD1, GATAD2A, GATAD2B, GATB,
GATC, GATD1, GATD3, GATD3B, GATM, GBA1, GBA2, GBF1, GBGT1, GBP4, GBP5, GBP6, GCA, GCAT, GCC1, GCC2, GCDH, GCFC2, GCH1, GCHFR, GCKR, GCLC, GCLM, GCN1, GCNT1,
GCSAM, GCSH, GDAP1, GDAP2, GDE1, GDF15, GDF5, GDF7, GDF9, GDI1, GDI2, GDNF, GDPD1, GDPD3, GDPD5, GDPGP1, GEM, GEMIN2, GEMIN4, GEMIN5, GEMIN6, GEMIN7, GEMIN8, GEN1, GET1,
GET3, GET4, GFAP, GFER, GFI1, GFI1B, GFM1, GFM2, GFOD1, GFOD2, GFPT1, GFPT2, GFRA2, GFRA4, GFUS, GGA1, GGA2, GGA3, GGACT, GGCT, GGCX, GGH, GGN, GGNBP2, GGPS1,
GGT1, GGT7, GH1, GHDC, GHITM, GHR, GHRHR, GHRL, GID4, GID8, GIGYF1, GIGYF2, GIMAP1, GIMAP1-GIMAP5, GIMAP2, GIMAP5, GIMAP8, GIN1, GINM1, GINS1, GINS3, GINS4, GIPC1, GIPC2, GIPR,
GIT1, GIT2, GJA3, GJA4, GJB7, GJC1, GK, GK3, GK5, GKAP1, GLA, GLB1, GLB1L, GLCCI1, GLCE, GLDC, GLE1, GLG1, GLI1, GLI4, GLIPR1, GLIPR1L1, GLIPR1L2, GLIPR2, GLIS1,
GLIS2, GLIS3, GLMN, GLO1, GLOD4, GLP2R, GLRA1, GLRA2, GLRX, GLRX2, GLRX3, GLRX5, GLS, GLS2, GLT1D1, GLT8D1, GLT8D2, GLTP, GLUD1, GLUL, GLYCTK, GLYR1, GM2A, GMCL1, GMDS,
GMEB1, GMEB2, GMFB, GMFG, GMIP, GMNN, GMPPA, GMPPB, GMPR, GMPR2, GMPS, GNA11, GNA12, GNA13, GNA15, GNAI2, GNAI3, GNAL, GNAQ, GNAS, GNAT1, GNAT2, GNAZ, GNB1, GNB1L,
GNB2, GNB3, GNB4, GNB5, GNE, GNG10, GNG13, GNG2, GNG3, GNG5, GNG7, GNGT2, GNL1, GNL2, GNL3, GNL3L, GNLY, GNMT, GNPAT, GNPDA1, GNPDA2, GNPNAT1, GNPTAB, GNPTG, GNS,
GOLGA1, GOLGA2, GOLGA3, GOLGA4, GOLGA5, GOLGA7, GOLGA8A, GOLGA8B, GOLGA8M, GOLGB1, GOLIM4, GOLM1, GOLM2, GOLPH3, GOLPH3L, GOLT1A, GOLT1B, GON4L, GON7, GOPC, GORAB, GORASP1, GORASP2, GOSR1, GOSR2,
GOT1, GOT2, GP1BA, GPAA1, GPALPP1, GPAM, GPANK1, GPAT3, GPAT4, GPATCH11, GPATCH2, GPATCH2L, GPATCH3, GPATCH4, GPATCH8, GPBAR1, GPBP1, GPBP1L1, GPC1, GPC2, GPC5, GPCPD1, GPD1, GPD1L, GPD2,
GPER1, GPHB5, GPHN, GPHRA, GPI, GPKOW, GPLD1, GPM6B, GPN1, GPN2, GPN3, GPNMB, GPR107, GPR108, GPR132, GPR137, GPR137B, GPR137C, GPR141, GPR146, GPR148, GPR15, GPR150, GPR153, GPR155,
GPR156, GPR157, GPR158, GPR15LG, GPR160, GPR171, GPR174, GPR176, GPR18, GPR180, GPR183, GPR19, GPR21, GPR3, GPR35, GPR37, GPR4, GPR55, GPR6, GPR63, GPR65, GPR68, GPR82, GPR84, GPR88,
GPRASP3, GPRC5B, GPRC5C, GPRIN1, GPS1, GPS2, GPSM1, GPSM2, GPSM3, GPT, GPT2, GPX1, GPX3, GPX4, GRAMD1A, GRAMD1B, GRAMD1C, GRAMD2A, GRAMD2B, GRAMD4, GRAP2, GRB2, GRB7, GREB1L, GREM2,
GRHL1, GRHL3, GRHPR, GRIA2, GRID1, GRID2IP, GRIFIN, GRIK4, GRIN1, GRIN2A, GRIN2C, GRIN2D, GRIN3B, GRINA, GRIP1, GRIPAP1, GRK1, GRK2, GRK3, GRK4, GRK5, GRK6, GRM4, GRM8, GRN,
GRPEL1, GRPEL2, GRPR, GRSF1, GRWD1, GSAP, GSDMA, GSDMB, GSDMD, GSDME, GSE1, GSG1, GSG1L2, GSK3A, GSK3B, GSKIP, GSN, GSPT1, GSPT2, GSR, GSS, GSTA4, GSTCD, GSTK1, GSTM1,
GSTM4, GSTO1, GSTO2, GSTP1, GSTZ1, GSX1, GSX2, GTF2A1, GTF2A2, GTF2B, GTF2E1, GTF2E2, GTF2F1, GTF2F2, GTF2H1, GTF2H2C, GTF2H3, GTF2H4, GTF2H5, GTF2I, GTF2IRD1, GTF2IRD2B, GTF3A, GTF3C1, GTF3C2,
GTF3C3, GTF3C4, GTF3C5, GTF3C6, GTPBP1, GTPBP10, GTPBP2, GTPBP3, GTPBP4, GTPBP6, GTPBP8, GTSE1, GTSF1, GUCD1, GUCY1B1, GUCY2D, GUCY2F, GUF1, GUK1, GUSB, GVQW3, GXYLT1, GXYLT2, GYG1, GYPC,
GYS1, GZF1, H1-1, H1-10, H1-2, H1-3, H1-4, H1-5, H2AC11, H2AC12, H2AC14, H2AC20, H2AC21, H2AC25, H2AC4, H2AC6, H2AC7, H2AJ, H2AX, H2AZ1, H2AZ2, H2BC11, H2BC12, H2BC13, H2BC14,
H2BC15, H2BC17, H2BC18, H2BC21, H2BC26, H2BC3, H2BC4, H2BC5, H2BC9, H3-3A, H3C1, H4C1, H6PD, HAAO, HABP2, HABP4, HACD1, HACD2, HACD3, HACD4, HACE1, HACL1, HACL2, HADH, HADHA,
HADHB, HAGH, HAGHL, HAMP, HAPLN1, HAPSTR1, HARBI1, HARS1, HARS2, HAS3, HASPIN, HAT1, HAUS1, HAUS2, HAUS3, HAUS4, HAUS5, HAUS6, HAUS7, HAUS8, HAVCR2, HAX1, HBD, HBEGF, HBM,
HBP1, HBS1L, HBZ, HCCS, HCFC1, HCFC1R1, HCFC2, HCK, HCLS1, HCN2, HCN3, HCRTR1, HCST, HDAC1, HDAC10, HDAC2, HDAC3, HDAC4, HDAC5, HDAC6, HDAC7, HDAC8, HDAC9, HDDC2, HDDC3,
HDGF, HDGFL2, HDGFL3, HDHD2, HDHD3, HDHD5, HDIP1, HDLBP, HEATR1, HEATR3, HEATR5A, HEATR5B, HEATR6, HEBP1, HEBP2, HECA, HECTD1, HECTD2, HECTD3, HECTD4, HECW2, HEG1, HELB, HELLS, HELQ,
HELZ, HELZ2, HEMGN, HEMK1, HEMK2, HENMT1, HEPH, HERC1, HERC3, HERC4, HERC5, HERC6, HERPUD1, HERPUD2, HES1, HES2, HES3, HES4, HES7, HESX1, HEXA, HEXB, HEXD, HEXIM1, HEXIM2,
HEY1, HEY2, HEYL, HFE, HFM1, HGFAC, HGH1, HGS, HGSNAT, HHAT, HHEX, HHIP, HIBADH, HIBCH, HIC1, HID1, HIF1A, HIF1AN, HIGD1A, HIGD2A, HIGD2B, HIKESHI, HILPDA, HINFP, HINT1,
HINT2, HINT3, HIP1, HIPK1, HIPK2, HIPK3, HIRA, HIRIP3, HIVEP1, HIVEP2, HIVEP3, HJURP, HJV, HK1, HK2, HLA-A, HLA-B, HLA-C, HLA-DMA, HLA-DMB, HLA-DPA1, HLA-DQA1, HLA-DRA, HLA-DRB1, HLA-DRB5,
HLA-F, HLCS, HLF, HLTF, HLX, HM13, HMBOX1, HMBS, HMCES, HMCN2, HMG20A, HMG20B, HMGA1, HMGA2, HMGB1, HMGB2, HMGB3, HMGB4, HMGCL, HMGCR, HMGCS1, HMGN1, HMGN2, HMGN3, HMGN4,
HMGN5, HMGXB3, HMGXB4, HMMR, HMOX1, HMOX2, HMSD, HMX2, HMX3, HNF1B, HNF4G, HNRNPA0, HNRNPA1, HNRNPA2B1, HNRNPA3, HNRNPAB, HNRNPC, HNRNPD, HNRNPDL, HNRNPF, HNRNPH1, HNRNPH2, HNRNPH3, HNRNPK, HNRNPL,
HNRNPLL, HNRNPM, HNRNPR, HNRNPU, HNRNPUL1, HNRNPUL2, HNRNPUL2-BSCL2, HOMER1, HOMER2, HOMER3, HOMEZ, HOOK1, HOOK2, HOOK3, HOPX, HORMAD1, HORMAD2, HOXA1, HOXA3, HOXA6, HOXA9, HOXB2, HOXB4, HOXB5, HOXB6,
HOXB7, HOXB8, HOXC10, HOXC4, HOXC5, HOXC9, HOXD12, HOXD8, HP1BP3, HPCA, HPCAL1, HPCAL4, HPDL, HPF1, HPGD, HPN, HPRT1, HPS1, HPS3, HPS4, HPS5, HPS6, HPSE, HR, HRAS,
HRH3, HRK, HROB, HS1BP3, HS2ST1, HS3ST1, HS3ST3A1, HS3ST3B1, HS6ST1, HS6ST3, HSBP1, HSBP1L1, HSCB, HSD11B1L, HSD11B2, HSD17B1, HSD17B10, HSD17B11, HSD17B12, HSD17B14, HSD17B3, HSD17B4, HSD17B6, HSD17B7, HSD17B8,
HSD3B7, HSDL1, HSDL2, HSF1, HSF2, HSF2BP, HSF4, HSF5, HSH2D, HSP90AA1, HSP90AB1, HSP90B1, HSPA13, HSPA14, HSPA1A, HSPA1B, HSPA1L, HSPA2, HSPA4, HSPA4L, HSPA5, HSPA6, HSPA8, HSPA9, HSPB1,
HSPB6, HSPB9, HSPBAP1, HSPBP1, HSPD1, HSPE1, HSPE1-MOB4, HSPG2, HSPH1, HTATIP2, HTATSF1, HTD2, HTR2B, HTR5A, HTR6, HTR7, HTRA2, HTT, HUS1, HUWE1, HYAL2, HYAL3, HYCC1, HYCC2, HYI,
HYKK, HYLS1, HYOU1, HYPK, IAH1, IARS1, IARS2, IBA57, IBTK, ICA1L, ICAM1, ICAM2, ICAM3, ICAM4, ICAM5, ICE1, ICE2, ICMT, ICOS, ID1, ID2, ID3, IDE, IDH1, IDH2,
IDH3A, IDH3B, IDH3G, IDI1, IDNK, IDO1, IDS, IDUA, IER2, IER3, IER3IP1, IER5, IER5L, IFFO1, IFFO2, IFI16, IFI27L1, IFI30, IFI35, IFI44, IFI6, IFIH1, IFIT1, IFIT2, IFIT3,
IFIT5, IFITM1, IFITM2, IFITM3, IFNA2, IFNAR1, IFNGR1, IFNGR2, IFNLR1, IFRD1, IFRD2, IFT122, IFT140, IFT172, IFT20, IFT22, IFT25, IFT27, IFT38, IFT43, IFT46, IFT52, IFT54, IFT56, IFT57,
IFT70A, IFT70B, IFT74, IFT80, IFT81, IFT88, IGBP1, IGDCC4, IGF1, IGF1R, IGF2, IGF2BP1, IGF2BP2, IGF2BP3, IGF2R, IGFBP3, IGFBP6, IGFBP7, IGFL4, IGFLR1, IGHJ6, IGHM, IGHMBP2, IGHV1-24, IGHV1-45,
IGHV2-5, IGHV3-21, IGHV3-23, IGHV3-48, IGHV3-72, IGKC, IGKJ5, IGKV1-8, IGKV1D-8, IGKV1OR2-108, IGKV2-30, IGKV2D-40, IGKV4-1, IGKV6D-41, IGLC7, IGLJ3, IGLJ5, IGLJ7, IGLV1-36, IGLV1-40, IGLV1-44, IGLV1-47, IGLV10-54, IGLV11-55, IGLV3-10,
IGLV3-12, IGLV3-19, IGLV3-21, IGLV3-25, IGLV3-32, IGLV3-9, IGLV4-60, IGLV4-69, IGLV6-57, IGLV7-46, IGLV8-61, IGLV9-49, IGSF11, IGSF22, IGSF3, IGSF8, IGSF9, IGSF9B, IK, IKBIP, IKBKB, IKBKE, IKBKG, IKZF1, IKZF2,
IKZF3, IKZF4, IKZF5, IL10, IL10RA, IL10RB, IL12A, IL12B, IL12RB1, IL12RB2, IL13, IL13RA1, IL15, IL15RA, IL16, IL17C, IL17D, IL17RA, IL17RB, IL17RC, IL17RD, IL18R1, IL18RAP, IL19, IL1R1,
IL1R2, IL1RAP, IL20, IL20RA, IL21, IL21R, IL23A, IL23R, IL27RA, IL2RA, IL2RB, IL2RG, IL32, IL33, IL34, IL3RA, IL4, IL40, IL4I1, IL4R, IL5, IL5RA, IL6R, IL6ST, IL7,
IL7R, IL9R, ILDR1, ILDR2, ILF2, ILF3, ILK, ILKAP, ILRUN, IMMP1L, IMMP2L, IMMT, IMP3, IMP4, IMPA1, IMPA2, IMPACT, IMPDH1, IMPDH2, IMPG1, INA, INAFM1, INAFM2, INAVA, INCA1,
INCENP, INF2, ING1, ING2, ING3, ING4, ING5, INHBA, INHBC, INIP, INKA1, INKA2, INO80, INO80B, INO80B-WBP1, INO80C, INO80D, INO80E, INPP1, INPP4A, INPP4B, INPP5A, INPP5B, INPP5D, INPP5E,
INPP5F, INPP5K, INPPL1, INSIG1, INSIG2, INSL6, INSM1, INSM2, INSR, INSRR, INTS1, INTS10, INTS11, INTS12, INTS13, INTS14, INTS15, INTS2, INTS3, INTS4, INTS5, INTS6, INTS6L, INTS7, INTS8,
INTS9, INTU, INVS, IP6K1, IP6K2, IPCEF1, IPMK, IPO11, IPO13, IPO4, IPO5, IPO7, IPO8, IPO9, IPPK, IQANK1, IQCB1, IQCC, IQCE, IQCH, IQCK, IQCN, IQGAP1, IQGAP2, IQGAP3,
IQSEC1, IRAG2, IRAK1, IRAK1BP1, IRAK2, IRAK4, IREB2, IRF1, IRF2, IRF2BP1, IRF2BP2, IRF2BPL, IRF3, IRF4, IRF5, IRF7, IRF8, IRF9, IRGQ, IRS1, IRS2, IRX5, ISCA1, ISCA2, ISCU,
ISG15, ISG20, ISG20L2, ISL2, ISLR2, ISM1, ISM2, ISOC1, ISOC2, IST1, ISX, ISY1, ISYNA1, ITCH, ITFG1, ITFG2, ITGA1, ITGA10, ITGA2B, ITGA3, ITGA4, ITGA5, ITGA7, ITGA9, ITGAD,
ITGAE, ITGAL, ITGAM, ITGAV, ITGAX, ITGB1, ITGB1BP1, ITGB2, ITGB3, ITGB3BP, ITGB4, ITGB5, ITGB6, ITGB7, ITGB8, ITK, ITM2A, ITM2C, ITPA, ITPK1, ITPKA, ITPKB, ITPKC, ITPR1, ITPR2,
ITPR3, ITPRID1, ITPRID2, ITPRIP, ITPRIPL1, ITPRIPL2, ITSN1, ITSN2, IVD, IVL, IVNS1ABP, IWS1, IZUMO4, JADE1, JADE2, JADE3, JAG1, JAG2, JAGN1, JAK1, JAK2, JAK3, JAKMIP1, JAM3, JAML,
JARID2, JAZF1, JCHAIN, JDP2, JKAMP, JMJD1C, JMJD4, JMJD6, JMJD7, JMJD8, JMY, JOSD1, JOSD2, JPH3, JPT1, JPT2, JRK, JRKL, JSRP1, JTB, JUN, JUNB, JUND, JUP, KALRN,
KANK1, KANK2, KANK3, KANSL1, KANSL1L, KANSL2, KANSL3, KARS1, KASH5, KAT14, KAT2A, KAT2B, KAT5, KAT6A, KAT6B, KAT7, KAT8, KATNA1, KATNAL1, KATNAL2, KATNB1, KATNBL1, KATNIP, KAZALD1, KAZN,
KBTBD2, KBTBD3, KBTBD4, KBTBD6, KBTBD7, KBTBD8, KCMF1, KCNA1, KCNA2, KCNA3, KCNA6, KCNAB2, KCNAB3, KCNB1, KCNB2, KCNC1, KCNC3, KCNC4, KCND2, KCNE2, KCNG1, KCNG3, KCNH1, KCNH2, KCNH3,
KCNH4, KCNH7, KCNH8, KCNIP2, KCNIP3, KCNJ1, KCNJ10, KCNJ11, KCNJ12, KCNJ15, KCNJ4, KCNJ5, KCNJ5-AS1, KCNK1, KCNK10, KCNK12, KCNK13, KCNK3, KCNK4, KCNK5, KCNK6, KCNK9, KCNMA1, KCNMB1, KCNMB2,
KCNMB3, KCNMB4, KCNN1, KCNN2, KCNN3, KCNN4, KCNQ1, KCNQ2, KCNQ4, KCNQ5, KCNS2, KCTD1, KCTD10, KCTD11, KCTD12, KCTD13, KCTD14, KCTD15, KCTD16, KCTD17, KCTD18, KCTD19, KCTD2, KCTD20, KCTD21,
KCTD3, KCTD5, KCTD6, KCTD7, KCTD8, KCTD9, KDELR1, KDELR2, KDELR3, KDF1, KDM1A, KDM1B, KDM2A, KDM2B, KDM3A, KDM3B, KDM4A, KDM4B, KDM4C, KDM4D, KDM4E, KDM5A, KDM5B, KDM5C, KDM5D,
KDM6A, KDM6B, KDM7A, KDM8, KDSR, KEAP1, KGD4, KHDC1, KHDC4, KHDRBS1, KHDRBS3, KHK, KHNYN, KHSRP, KIAA0040, KIAA0232, KIAA0319, KIAA0319L, KIAA0513, KIAA0586, KIAA0753, KIAA0825, KIAA0930, KIAA1143, KIAA1191,
KIAA1217, KIAA1328, KIAA1549, KIAA1549L, KIAA1586, KIAA1614, KIAA1671, KIAA1755, KIAA1958, KIAA2013, KICS2, KIDINS220, KIF11, KIF12, KIF13A, KIF13B, KIF14, KIF15, KIF16B, KIF17, KIF18A, KIF18B, KIF19, KIF1B, KIF1C,
KIF20A, KIF20B, KIF21A, KIF21B, KIF22, KIF23, KIF26A, KIF26B, KIF27, KIF2A, KIF2C, KIF3A, KIF3B, KIF3C, KIF4A, KIF5A, KIF5B, KIF5C, KIF9, KIFAP3, KIFBP, KIFC1, KIFC2, KIFC3, KIN,
KIR2DL4, KIR3DX1, KIRREL3, KIZ, KL, KLC1, KLC2, KLC3, KLC4, KLF10, KLF11, KLF13, KLF14, KLF15, KLF16, KLF2, KLF3, KLF4, KLF6, KLF7, KLHDC1, KLHDC10, KLHDC2, KLHDC3, KLHDC4,
KLHDC8A, KLHDC8B, KLHDC9, KLHL11, KLHL12, KLHL14, KLHL17, KLHL18, KLHL2, KLHL20, KLHL21, KLHL22, KLHL23, KLHL24, KLHL25, KLHL26, KLHL27, KLHL28, KLHL29, KLHL32, KLHL35, KLHL36, KLHL42, KLHL5, KLHL6,
KLHL7, KLHL8, KLHL9, KLK1, KLK15, KLK2, KLK4, KLLN, KLRD1, KLRG1, KLRG2, KLRK1, KMO, KMT2A, KMT2B, KMT2C, KMT2D, KMT2E, KMT5A, KMT5B, KMT5C, KNCN, KNL1, KNOP1, KNSTRN,
KNTC1, KPNA1, KPNA2, KPNA3, KPNA4, KPNA5, KPNA6, KPNB1, KPTN, KRABD2, KRABD3, KRABD4, KRAS, KRCC1, KREMEN1, KREMEN2, KRI1, KRIT1, KRR1, KRT10, KRT10-AS1, KRT13, KRT18, KRT7, KRT8,
KRTAP2-1, KRTAP5-11, KRTAP5-5, KRTAP9-3, KRTAP9-8, KRTCAP2, KRTCAP3, KRTDAP, KSR1, KSR2, KTI12, KTN1, KXD1, KYAT1, KYAT3, L2HGDH, L3HYPDH, L3MBTL1, L3MBTL2, L3MBTL3, L3MBTL4, LACC1, LACTB, LACTB2, LAGE3,
LAMA2, LAMA3, LAMA5, LAMB3, LAMC1, LAMP1, LAMP2, LAMP3, LAMTOR1, LAMTOR2, LAMTOR3, LAMTOR4, LAMTOR5, LANCL1, LANCL2, LAP3, LAPTM4A, LAPTM5, LARGE1, LARGE2, LARP1, LARP1B, LARP4, LARP4B, LARP6,
LARP7, LARS1, LARS2, LAS1L, LASP1, LAT, LAT2, LATS1, LATS2, LAX1, LBH, LBHD1, LBHD2, LBR, LBX2, LCA5, LCA5L, LCE3A, LCK, LCLAT1, LCMT1, LCMT2, LCN12, LCN15, LCN8,
LCOR, LCORL, LCP1, LCTL, LDAF1, LDAH, LDB1, LDHA, LDHAL6B, LDHB, LDLR, LDLRAD3, LDLRAD4, LDLRAP1, LECT2, LEF1, LEFTY1, LEFTY2, LEKR1, LEMD1, LEMD2, LEMD3, LENG1, LENG8, LEO1,
LEPR, LEPROT, LEPROTL1, LETM1, LETM2, LETMD1, LFNG, LGALS1, LGALS12, LGALS2, LGALS8, LGALS9, LGALSL, LGI3, LGI4, LGMN, LGR4, LGR6, LHB, LHFPL1, LHFPL2, LHFPL5, LHFPL6, LHPP, LHX1,
LHX2, LHX4, LHX6, LHX9, LIAS, LIAT1, LIFR, LIG1, LIG3, LIG4, LILRA1, LILRA2, LILRA4, LILRB1, LILRB2, LILRB4, LIMA1, LIMD1, LIMD2, LIME1, LIMK1, LIMK2, LIMS1, LIN28A, LIN37,
LIN52, LIN54, LIN7B, LIN7C, LIN9, LINC02694, LINC02898, LINC03040, LINC03041, LINGO1, LINS1, LIPA, LIPC, LIPH, LIPT1, LIPT2, LITAF, LITAFD, LIX1L, LLGL1, LLGL2, LLPH, LMAN1, LMAN2, LMAN2L,
LMBR1, LMBR1L, LMBRD1, LMBRD2, LMCD1, LMF1, LMF2, LMLN, LMNA, LMNB1, LMNB2, LMNTD2, LMO2, LMO3, LMO4, LMTK2, LMTK3, LNP1, LNPEP, LNPK, LNX1, LNX2, LOC102723971, LOC102724159, LOC112694756,
LOC402624, LOC440313, LOC441493, LOC645967, LOC730098, LONP1, LONP2, LONRF1, LOXL3, LOXL4, LPAR1, LPAR2, LPAR5, LPCAT1, LPCAT3, LPCAT4, LPGAT1, LPIN1, LPIN2, LPIN3, LPP, LPXN, LRAT, LRATD1, LRBA,
LRCH1, LRCH3, LRCH4, LRFN2, LRFN4, LRGUK, LRIF1, LRIG1, LRIG2, LRIG3, LRP1, LRP10, LRP11, LRP12, LRP2, LRP2BP, LRP3, LRP4, LRP5, LRP5L, LRP6, LRP8, LRPAP1, LRPPRC, LRR1,
LRRC1, LRRC10B, LRRC14, LRRC14B, LRRC20, LRRC23, LRRC24, LRRC25, LRRC27, LRRC28, LRRC32, LRRC34, LRRC36, LRRC37A, LRRC37A3, LRRC37B, LRRC3C, LRRC4, LRRC40, LRRC41, LRRC42, LRRC43, LRRC45, LRRC46, LRRC47,
LRRC49, LRRC4C, LRRC56, LRRC57, LRRC58, LRRC59, LRRC61, LRRC63, LRRC7, LRRC71, LRRC74B, LRRC75B, LRRC8A, LRRC8B, LRRC8C, LRRC8D, LRRC9, LRRCC1, LRRD1, LRRFIP1, LRRFIP2, LRRIQ1, LRRIQ3, LRRK1, LRRK2,
LRRN1, LRRN3, LRRTM3, LRSAM1, LRTOMT, LRWD1, LSG1, LSM1, LSM10, LSM11, LSM12, LSM14A, LSM14B, LSM2, LSM3, LSM4, LSM5, LSM6, LSM7, LSM8, LSMEM2, LSP1, LSR, LSS, LTA,
LTA4H, LTAP1, LTB, LTB4R, LTBP1, LTBP2, LTBP3, LTBP4, LTC4S, LTK, LTN1, LTO1, LTV1, LUC7L, LUC7L2, LUC7L3, LURAP1, LUZP1, LXN, LY6E, LY6G5C, LY6K, LY75, LY86, LY9,
LYAR, LYL1, LYLDT1, LYN, LYPD1, LYPD3, LYPD5, LYPD6B, LYPLA1, LYPLA2, LYPLAL1, LYRM2, LYRM4, LYRM7, LYRM9, LYSET, LYSMD1, LYSMD2, LYSMD3, LYSMD4, LYST, LZIC, LZTFL1, LZTR1, LZTS2,
LZTS3, M6PR, MACC1, MACF1, MACIR, MACO1, MACROD1, MACROD2, MACROH2A1, MAD1L1, MAD2L1, MAD2L1BP, MAD2L2, MADCAM1, MADD, MAEA, MAEL, MAF, MAF1, MAFA, MAFB, MAFF, MAFG, MAFK, MAGEF1,
MAGEH1, MAGI1, MAGI2, MAGI3, MAGIX, MAGOH, MAGOHB, MAGT1, MAIP1, MAJIN, MAK, MAK16, MALSU1, MALT1, MAMDC4, MAML1, MAML2, MAML3, MAMLD1, MAMSTR, MAN1A1, MAN1A2, MAN1B1, MAN1C1, MAN2A1,
MAN2A2, MAN2B1, MAN2B2, MAN2C1, MANBA, MANBAL, MANEA, MANEAL, MANF, MANSC1, MAOA, MAP1A, MAP1LC3A, MAP1LC3B, MAP1LC3B2, MAP1S, MAP2, MAP2K1, MAP2K2, MAP2K3, MAP2K4, MAP2K5, MAP2K6, MAP2K7, MAP3K1,
MAP3K10, MAP3K11, MAP3K12, MAP3K13, MAP3K14, MAP3K15, MAP3K2, MAP3K20, MAP3K21, MAP3K3, MAP3K4, MAP3K5, MAP3K6, MAP3K7, MAP3K7CL, MAP3K8, MAP3K9, MAP4, MAP4K1, MAP4K2, MAP4K3, MAP4K4, MAP4K5, MAP6D1, MAP7,
MAP7D1, MAP7D3, MAP9, MAPDA, MAPK1, MAPK10, MAPK11, MAPK12, MAPK13, MAPK14, MAPK1IP1L, MAPK3, MAPK6, MAPK7, MAPK8, MAPK8IP1, MAPK8IP2, MAPK8IP3, MAPK9, MAPKAP1, MAPKAPK3, MAPKAPK5, MAPKBP1, MAPRE1, MAPRE2,
MAPRE3, MAPT, MARCHF10, MARCHF2, MARCHF3, MARCHF4, MARCHF5, MARCHF6, MARCHF7, MARCHF8, MARCHF9, MARCKS, MARCKSL1, MARF1, MARK1, MARK2, MARK3, MARK4, MARS1, MARS2, MARVELD1, MARVELD2, MAS1, MASP2, MAST1,
MAST2, MAST3, MAST4, MASTL, MAT2A, MAT2B, MATCAP1, MATCAP2, MATN1, MATN3, MATR3, MAU2, MAVS, MAX, MAZ, MB21D2, MBD1, MBD2, MBD3, MBD3L1, MBD4, MBD5, MBD6, MBIP, MBLAC1,
MBLAC2, MBNL1, MBNL3, MBOAT1, MBOAT2, MBOAT7, MBP, MBTD1, MBTPS1, MBTPS2, MC1R, MC5R, MCAM, MCAT, MCC, MCCC1, MCCC2, MCEE, MCEMP1, MCF2L, MCF2L2, MCFD2, MCIDAS, MCL1, MCM10,
MCM2, MCM3, MCM3AP, MCM4, MCM5, MCM6, MCM7, MCM8, MCM9, MCMBP, MCMDC2, MCOLN1, MCOLN2, MCOLN3, MCPH1, MCRIP1, MCRIP2, MCRS1, MCTP1, MCTP2, MCTS1, MCU, MCUB, MCUR1, MDC1,
MDFIC, MDGA1, MDH1, MDH1B, MDH2, MDK, MDM2, MDM4, MDN1, MDP1, ME1, ME2, ME3, MEA1, MEAF6, MEAK7, MECP2, MECR, MED1, MED10, MED11, MED12L, MED13, MED13L, MED14,
MED15, MED16, MED17, MED18, MED19, MED20, MED21, MED22, MED23, MED24, MED25, MED26, MED27, MED28, MED29, MED30, MED31, MED4, MED6, MED7, MED8, MED9, MEF2A, MEF2B, MEF2C,
MEF2D, MEFV, MEGF10, MEGF6, MEGF8, MEGF9, MEI1, MEIG1, MEIOC, MEIS1, MEIS2, MELK, MELTF, MEMO1, MEN1, MEOX1, MEPCE, MERTK, MESD, MEST, MET, METAP1, METAP1D, METAP2, METRN,
METRNL, METTL1, METTL13, METTL15, METTL16, METTL17, METTL18, METTL21A, METTL22, METTL23, METTL25, METTL25B, METTL26, METTL27, METTL2A, METTL2B, METTL3, METTL4, METTL5, METTL6, METTL8, METTL9, MEX3A, MEX3B, MEX3C,
MEX3D, MFAP1, MFAP3, MFAP3L, MFF, MFGE8, MFHAS1, MFN1, MFN2, MFNG, MFSD1, MFSD11, MFSD12, MFSD2A, MFSD2B, MFSD6, MFSD6L, MFSD8, MGA, MGAT1, MGAT2, MGAT3, MGAT4A, MGAT4B, MGAT5,
MGAT5B, MGLL, MGME1, MGMT, MGP, MGRN1, MGST3, MIA2, MIA3, MIB1, MIB2, MICAL1, MICAL2, MICAL3, MICALL1, MICALL2, MICB, MICOS10, MICOS10-NBL1, MICOS13, MICU1, MICU2, MICU3, MID1IP1, MID2,
MIDEAS, MIDN, MIEF1, MIEF2, MIEN1, MIER1, MIER2, MIER3, MIF, MIF4GD, MIGA1, MIGA2, MIIP, MILR1, MIMS1, MIMS2, MINDY1, MINDY2, MINDY3, MINDY4, MINK1, MINPP1, MIOS, MIP, MIPEP,
MIR9-1HG, MIS12, MIS18A, MIS18BP1, MISFA, MISO1, MISP3, MITD1, MITF, MIX23, MKI67, MKKS, MKLN1, MKNK1, MKNK2, MKRN1, MKRN2, MKRN2OS, MKS1, MLEC, MLF1, MLF2, MLH1, MLH3, MLKL,
MLLT1, MLLT10, MLLT3, MLLT6, MLNR, MLST8, MLX, MLXIP, MLXIPL, MLYCD, MMAA, MMAB, MMACHC, MMADHC, MMD, MME, MMGT1, MMP1, MMP11, MMP16, MMP17, MMP20, MMP23B, MMP24OS, MMP25,
MMP9, MMRN2, MMS19, MMS22L, MMUT, MNAT1, MND1, MNDA, MNMIP1, MNS1, MNT, MNX1, MOAP1, MOB1A, MOB1B, MOB3A, MOB3B, MOB3C, MOB4, MOCOS, MOCS2, MOCS3, MOGAT2, MOGS, MOK,
MON1A, MON1B, MON2, MORC2, MORC3, MORF4L1, MORF4L2, MORN1, MORN2, MORN3, MORN4, MORN5, MOSMO, MOSPD1, MOSPD2, MOSPD3, MOV10L1, MOXD1, MPC1, MPC2, MPDU1, MPEG1, MPG, MPHOSPH10, MPHOSPH6,
MPHOSPH8, MPHOSPH9, MPI, MPLKIP, MPND, MPO, MPP2, MPP7, MPPE1, MPRIP, MPST, MPV17, MPV17L2, MPZL1, MPZL3, MRC2, MRE11, MREG, MRFAP1, MRFAP1L1, MRGBP, MRI1, MRM1, MRM2, MRM3,
MRNIP, MRO, MROH1, MROH5, MROH6, MROH8, MRPL1, MRPL10, MRPL11, MRPL12, MRPL13, MRPL14, MRPL15, MRPL16, MRPL17, MRPL18, MRPL19, MRPL2, MRPL20, MRPL21, MRPL22, MRPL24, MRPL27, MRPL28, MRPL3,
MRPL30, MRPL32, MRPL33, MRPL34, MRPL35, MRPL36, MRPL37, MRPL38, MRPL39, MRPL4, MRPL40, MRPL41, MRPL42, MRPL43, MRPL44, MRPL45, MRPL46, MRPL47, MRPL48, MRPL49, MRPL50, MRPL51, MRPL52, MRPL53, MRPL54,
MRPL55, MRPL57, MRPL58, MRPL9, MRPS10, MRPS11, MRPS12, MRPS14, MRPS15, MRPS16, MRPS17, MRPS18A, MRPS18B, MRPS18C, MRPS2, MRPS21, MRPS22, MRPS23, MRPS24, MRPS25, MRPS26, MRPS27, MRPS28, MRPS30, MRPS31
